Organism: Homo sapiens
Source: Probes & Drugs

Targets (12):
- ABCG2 (ATP binding cassette subfamily G member 2 (JR blood group)): cellular pActivity 4.7
- HPGD (15-hydroxyprostaglandin dehydrogenase): biochemical pActivity 4.5
- TP53 (tumor protein p53): biochemical pActivity 4.5
- RORC (RAR related orphan receptor C): biochemical pActivity 6.93
- AKR1B1 (aldo-keto reductase family 1 member B): biochemical pActivity 6.03
- ALOX15 (arachidonate 15-lipoxygenase): biochemical pActivity 4.7
- MAPT (microtubule associated protein tau): biochemical pActivity 4.88
- ALDH1A1 (aldehyde dehydrogenase 1 family member A1): biochemical pActivity 4.4
- CYP3A4 (cytochrome P450 family 3 subfamily A member 4): biochemical pActivity 5.6
- LMNA (lamin A/C): biochemical pActivity 4.45
- HSD17B10 (hydroxysteroid 17-beta dehydrogenase 10): biochemical pActivity 4.6
- MAPK1 (mitogen-activated protein kinase 1): biochemical pActivity 4.4

Compound: PD118989
